intellectual developmental disorder, autosomal dominant 1
Homo sapiens, GenCC gene-disease validity submissions

Identifier: MONDO:0007974

Genes (1):
- MBD5 (methyl-CpG binding domain protein 5): strong (autosomal dominant, Labcorp Genetics (formerly Invitae)) PMID:23422940 PMID:23587880; strong (autosomal dominant, G2P) PMID:23422940
